Organism: Homo sapiens
Source: Probes & Drugs

Targets (6):
- DNAB: biochemical pActivity 4.84
- LMNA (lamin A/C): biochemical pActivity 4.55
- MAPT (microtubule associated protein tau): biochemical pActivity 4.95
- NPSR1 (neuropeptide S receptor 1): biochemical pActivity 4.9
- RAD51 (RAD51 recombinase): biochemical pActivity 4.79
- RORC (RAR related orphan receptor C): biochemical pActivity 4.45

Compound: GEDUNIN
